Organism: Homo sapiens
Source: Harmonizome dataset MotifMap Predicted Transcription Factor Targets
Set type: transcription factor
Association: target gene-transcription factor associations predicted using known transcription factor binding site motifs
Measurement: association by computational motif search

Genes (1):
MITF

Gene set: HOXA3
homeobox A3. In vertebrates, the genes encoding the class of transcription factors called homeobox genes are found in clusters named A, B, C, and D on four separate chromosomes. Expression of these proteins is spatially and temporally regulated during embryonic development. This gene is part of the A cluster on chromosome 7 and encodes a DNA-binding transcription factor which may regulate gene expression, morphogenesis, and differentiation. Three transcript variants encoding two different isoforms have been found for this gene. [provided by RefSeq, Jul 2008] (NCBI Entrez Gene Database, 3200)
